Organism: Danio rerio
Source: FishEnrichr library GO Biological Process 2018
Set type: genes annotated to a Gene Ontology biological process

Genes (49):
pkd2 scn12aa obsl1a fermt2 gata5 mixl1 etsrp tbx1 mylk3 sox32 mybpc2a mef2d cmlc1 mybpc2b cacnb2a dnaaf1 myh6 pals1a vcana yap1 scn5lab mespba nipbla obsl1b dnaaf11
tal1 hmcn2 setd7 krit1 csrp1a atp1a1a myom1b sphk2 nipblb dharma s1pr2 sebox bmp7a myom1a tbx5a fbxo32 tbx5b mespbb mmd cacna1c mylka gata6 ccm2l mylkb

Set: smyd3
